Organism: Mus musculus
Source: miEAA, miRTarBase mature

microRNAs (1):
mmu-miR-24-3p

microRNA set: Letmd1
